GO term: regulation of cell cycle process
Species: Canis lupus familiaris
Database: Gene Ontology annotations
Description: Any process that modulates a cellular process that is involved in the progression of biochemical and morphological phases and events that occur in a cell during successive cell replication or nuclear replication events.
Identifier: GO:0010564
Parent terms: is a regulation of cell cycle
Regulates: regulates cell cycle process
Child terms with annotated genes: regulation of sister chromatid cohesion (9); regulation of mitotic nuclear division (69); regulation of reciprocal meiotic recombination (2); negative regulation of cell cycle process (166); regulation of centriole-centriole cohesion (3); regulation of cytokinesis (56); regulation of DNA endoreduplication (3); regulation of spindle elongation (1); regulation of cytokinetic process (6); regulation of nuclear cell cycle DNA replication (7); regulation of meiotic nuclear division (16); regulation of mitotic centrosome separation (5); regulation of centrosome cycle (36); regulation of chromosome segregation (69); regulation of attachment of spindle microtubules to kinetochore (7); regulation of G0 to G1 transition (5); positive regulation of cell cycle process (135); regulation of spindle organization (30); regulation of cell cycle phase transition (243); regulation of mitotic chromosome condensation (1); regulation of centriole elongation (7); regulation of mitotic nuclear envelope disassembly (1)
Aspect: biological process
Further genes annotated only to more specific terms: 403
Evidence codes: IBA biological aspect of ancestor; IEA electronic annotation; ISS sequence or structural similarity

Genes annotated directly (4):
- SOX9 (SRY-box transcription factor 9): involved in, ISS
- ANKK1 (ankyrin repeat and kinase domain containing 1): involved in, IBA; IEA
- INSM2 (INSM transcriptional repressor 2): involved in, IBA; IEA
- USP44 (ubiquitin specific peptidase 44): involved in, IBA

Genes annotated directly: involved in, IEA (10):
ATRX, AURKC, CEP120, DCUN1D3, E4F1, FBXW5, RPRD1B, SFRP1, SND1, WAPL
